# Interneuron, Neocortex

Organism: Mus musculus
Source: CellMarker 2.0
Tissue: Neocortex
Condition: normal

Marker genes (2):
- Gad1 (glutamate decarboxylase 1): experiment (PMID 31728515)
- Gad2 (glutamic acid decarboxylase 2): experiment (PMID 31728515)

Cell Ontology: CL:0000099
Papers: FIN-Seq: transcriptional profiling of specific cell types from frozen archived tissue of the human central nervous system. Nucleic acids research 2019 (PMID 31728515)
